# SHP77

Organism: Homo sapiens
Source: Harmonizome dataset DepMap CRISPR Gene Dependency
Set type: cell line
Association: gene-cell line associations by sensitivity of cell line to gene knockdown
Measurement: relative cell proliferation

Genes (598):
MYCT1, STX8, CD55, ERLIN2, VRK2, MICALL2, NBEA, METTL25B, TAS2R42, OR5H14, FBXL4, AGAP1, ROBO1, DMWD, NCF1, ANK1, PRSS48, MST1R, ZBBX, ZNF77, OR5K1, FAM81B, OR4L1, DAOA, KCNC2,
TRIB2, GPR75, OR5H15, NR4A1, FAM86B2, LRRIQ1, GPSM2, ERN1, FSCB, TRO, FKBP4, SPMIP5, COL10A1, MYO18B, SLC39A3, PIGN, KCNN2, OR6C76, IGFL3, CHRDL1, PAGE2, OR8B2, C1QTNF9, RNF170, ZNF35,
PVR, CYP2D6, OR52E2, ITLN2, TMED6, DHRS2, PCDHAC1, SERPINB2, OR5P3, ERN2, ZDHHC21, TMEM192, SULT6B1, AJUBA, ZNF865, SEC11C, GABRB3, CDHR5, DUSP15, LDOC1, MYH2, RIMS1, FOXR2, CD46, ADGRF4,
RNASE13, B3GLCT, SLC17A3, PSAT1, SRARP, FOXA2, PIGV, PFKFB1, TMEM26, PPP1R14D, CNKSR3, CSRP3, LMBRD2, OR6S1, FRK, TTC13, SEMG1, PCGF5, SPTSSB, CYTH4, KIAA0408, TOP6BL, KCNMB3, SLFN12, ACHE,
RALGAPA1, NT5DC1, CLCNKA, EFEMP1, ANKRD31, TMEM143, KIT, TNFSF14, ITIH6, SMAD9, IL34, SGTA, TSPYL2, RP1, FGF3, ATOH8, N4BP2L2, ATOSA, HSPH1, LLGL1, MORN2, SLC25A13, CSN3, MAGEB18, SCARF2,
KCNB1, IL9, PAGE5, MAPKBP1, PCDHB15, TMPRSS9, PTCH1, OAS3, TDRKH, PTPN12, PDE4A, NIPA1, PSG4, VDAC2, SERPINA10, ZMYND12, SLC17A1, C18orf32, SPATC1, AGPAT1, KPNA6, CCDC159, HESX1, PUDP, TMEM31,
LAIR1, PDGFRA, KATNAL2, SPMIP9, MYL2, CFAP20DC, LIPM, STOML2, ZNF768, PRSS53, FAHD2B, KLHL2, OR51D1, ZNF33A, ABHD6, YIPF7, ARSK, MINDY4, NEK6, UPK1B, POU4F3, RNF207, KRTAP19-7, FN3KRP, ENPP7,
PCDH15, ANG, TMEM150C, OR2A14, TMED1, DDI2, RRBP1, PHF3, U2AF1L4, PIGO, DCAF8L2, F5, ASB17, TJP2, CARD8, GPR141, PTPRM, MBD6, STAT4, DNAH6, ATF6, LRRN2, ACP7, PTPN3, MEDAG,
TMOD3, CIDEB, WDFY1, EPB42, ST18, NLRP11, TEX44, TXN2, WFDC6, BARX1, STRC, OR10A7, DND1, RNF2, NUTM2F, XAGE3, PCDH12, KHDC4, PIGP, NTN4, SPPL2A, RHOBTB2, CACNG2, FGA, ZNF99,
CR2, SLC4A8, CCAR2, DRC2, PLAC9, CCDC32, PLA2G2E, HLA-DQA2, TBC1D8, XPR1, PSG5, FRMD5, ARL4D, APOBEC3B, FAM53B, HK1, BRD1, CYP27A1, ARMH3, SLC5A3, ZNF585A, KIF3A, AP1G2, CAMK1D, GBP2,
PRAMEF2, LRRC45, NDUFA3, NMU, PRAME, CCDC169, CKM, GTPBP10, DUSP16, NMUR1, ARL11, DYNLT4, GPR62, SLC4A9, PTGR1, CGN, SCPEP1, ADGRL3, DAPK1, C9, PGAP1, PIGC, ZNF578, B4GALT1, PHF21A,
SLC2A14, FOSB, CHRNA7, SLC5A5, LOXL3, ULK2, MTG1, CLCF1, ZNF511, SFI1, AADAT, COX7B2, PSMF1, SIDT2, SLC22A13, DEFB114, CEACAM3, NR2C1, OR6B3, SCNN1B, DNAJC22, IFT46, PCDHGA10, ZNF442, KIF22,
MYO1G, SNRK, SSX7, ANO4, OR5M11, KLHL14, PGLYRP4, ZSCAN23, OCLN, KRT34, RING1, DKK1, CLEC3A, MYH10, MACC1, ARHGAP19, RPS6KB1, LRRC40, ZNF181, KLHL27, FGD6, DAW1, ITCH, TBX3, EBAG9,
RUNX1T1, HOXA9, DES, SLC25A39, UGT2B11, FBXL15, NFE2L2, ZNF439, UBD, MFSD1, CHMP4A, MYO9B, CFH, MARCHF1, SLC34A2, GABPB2, CDKN2C, BICD1, IL1RAPL1, SAA4, AKAP19, VCAN, SSH1, ECM2, MPRIP,
GUCA1B, KCNAB3, MAP2K3, ZNF576, ADRA1A, IFNA7, TMEM232, PFN4, OR7G1, JSRP1, UBAP2, CARF, PEX19, AOAH, ZDHHC20, PAGE4, RNASE11, PNPLA8, SHC3, ARSJ, NEK8, SHE, RGSL1, RTN4, PDIK1L,
GIPC1, ERAP2, CHRD, SETD5, FAM178B, NDEL1, PALB2, IFNL3, CCT6B, KBTBD12, SDHAF1, FAH, PKN1, PDE6H, PPIG, MTRES1, TAS2R31, FFAR2, HOXC9, TNFAIP1, ZNF235, PIAS3, PLEKHJ1, BRPF1, CDRT15L2,
PIGU, NEK11, KISS1R, TBCCD1, TMEM101, CRISPLD1, TMC5, OR4B1, OR2T6, MATR3, GAL3ST1, VWA3A, ZNF564, IL17RD, MSRB1, HM13, KRT5, AQP2, CDPF1, KDM5A, HSPA4L, B4GALT2, TLCD4, MOB1A, SMOC1,
HIPK4, CST4, SPP2, H3C1, GSTA1, FBN2, TAS2R46, CALHM2, FGR, CRISP1, MCTS1, TAC4, MC2R, CD300LB, NDUFA9, ACAA2, IL12RB2, ZNF644, SREK1IP1, ATRX, KRTAP10-1, FOXO3B, ASIC1, OSER1, PTPN14,
ASCL1, HDHD5, COP1, SRPK3, RFX6, HRH1, TCEANC, MAPK13, HIKESHI, DNAJB13, WNT2B, ATXN7L2, KAT7, ITPK1, TBC1D21, NDUFS7, DMRTC2, PPCS, MAPK6, PRODH2, PRDM9, LARP4, IQCF6, MECR, SPG11,
IGFL4, DEFB126, CEP290, BMAL2, PCYT2, MTIF3, OR6C65, KREMEN1, RNF157, ARHGAP31, SLC17A4, SLC44A2, HOXD13, RNH1, BDKRB1, GNG7, TRPV2, MTRF1, MLH1, MARK4, ZFR2, TAS2R19, OPA3, NREP, DOP1A,
PHTF1, LAD1, DENND2C, MUC17, SELENBP1, NR6A1, GLMN, CD53, ZNF559, S100P, COQ7, RALA, ZNF45, OLFML2B, KIR3DL3, RCN2, CLEC12A, TTC8, NCOA5, AZGP1, IFIT1B, NMNAT1, AK1, TAF7L, WNK4,
RPS6KC1, RBP4, WFDC5, PAAF1, UNC45B, SRGAP3, OSBPL3, KRT31, BEX4, OR4D11, NFKBIA, WAPL, HCLS1, TPPP2, PDLIM2, IFI6, ZNF467, ABTB1, ARHGAP36, CLSTN1, FAM217B, ZNF211, SGSM1, ASB8, FRMPD1,
S100A11, DBNL, WDR90, ZNF30, ZMYND19, LIPG, MEOX1, GPX6, NR2F1, INHBB, SLC15A2, LMO3, ITGAX, OR13C9, TMX2, ECSIT, TMEM128, CCN3, STAC, HSD3B2, DSCAML1, RBM18, AADACL4, H3C11, ATG10,
DNAJC3, GCNT3, MEIOB, ZNF628, MTUS1, POTEF, FANCE, RAB11A, OMG, CIB2, TGM1, EZH1, KBTBD7, SANBR, MDGA2, ZNF843, ABCA1, SPPL3, CBX1, FAN1, DNAJC19, MRPS17, IGSF6

Link: https://depmap.org/portal/cell_line/ACH-000790
